Organism: Homo sapiens
Source: CellMarker 2.0
Tissue: Brain
Condition: Glioblastoma

Marker genes (1):
- Ki67: experiment (PMID 33308315)

Cell type: Proliferative cell, Brain, Glioblastoma
Papers: Characterization and oncolytic virus targeting of FAP-expressing tumor-associated pericytes in glioblastoma. Acta neuropathologica communications 2020 (PMID 33308315)
